Organism: Gallus gallus
Source: miRDB v6.0
Method: targets predicted by MirTarget, scored from 50 to 100; a score above 80 is most likely real

Predicted targets, score 80 to 90 (110):
- ACAP3 (ArfGAP with coiled-coil, ankyrin repeat and PH domains 3)
- ADAM12 (ADAM metallopeptidase domain 12)
- ADAMTS12 (ADAM metallopeptidase with thrombospondin type 1 motif 12)
- ANLN (anillin actin binding protein)
- ANTXR1 (ANTXR cell adhesion molecule 1)
- AP1G1 (adaptor related protein complex 1 gamma 1 subunit)
- APBA2 (amyloid beta precursor protein binding family A member 2)
- ARHGAP1 (Rho GTPase activating protein 1)
- ARL4A (ADP ribosylation factor like GTPase 4A)
- ARL8B (ADP ribosylation factor like GTPase 8B)
- ASXL3 (additional sex combs like 3, transcriptional regulator)
- BRD1 (bromodomain containing 1)
- C11orf97 (chromosome 11 open reading frame 97)
- C5orf24 (C5orf24 homolog)
- CASQ2 (calsequestrin 2)
- CBX6 (chromobox 6)
- CD79B (CD79b molecule)
- CD8B (CD8B molecule)
- CDC45 (cell division cycle 45)
- CLDND1 (claudin domain containing 1)
- COL4A5 (collagen type IV alpha 5 chain)
- CREB3L2 (cAMP responsive element binding protein 3 like 2)
- DAB2IP (DAB2 interacting protein)
- DDX6 (DEAD-box helicase 6)
- DENND6A (DENN domain containing 6A)
- DHX57 (DExH-box helicase 57)
- DNA2 (DNA replication helicase/nuclease 2)
- DNAJC7 (DnaJ heat shock protein family (Hsp40) member C7)
- DOT1L (DOT1 like histone lysine methyltransferase)
- DTX4 (deltex E3 ubiquitin ligase 4)
- EIF3B (eukaryotic translation initiation factor 3 subunit B)
- EIF4H (eukaryotic translation initiation factor 4H)
- EML5 (EMAP like 5)
- FAM135A (family with sequence similarity 135 member A)
- FAM168B (family with sequence similarity 168 member B)
- FAM180A (family with sequence similarity 180 member A)
- FBN2 (fibrillin 2)
- FGF6 (fibroblast growth factor 6)
- FGFR2 (fibroblast growth factor receptor 2)
- FN3K (fructosamine 3 kinase)
- GAPVD1 (GTPase activating protein and VPS9 domains 1)
- GATC (glutamyl-tRNA amidotransferase subunit C)
- GOLGA7 (golgin A7)
- GPHN (gephyrin)
- HSD17B12 (hydroxysteroid (17-beta) dehydrogenase 12)
- ID2 (inhibitor of DNA binding 2, HLH protein)
- IFFO2 (intermediate filament family orphan 2)
- IP6K2 (inositol hexakisphosphate kinase 2)
- ISY1 (ISY1 splicing factor homolog)
- JAM3 (junctional adhesion molecule 3)
- KDM7A (lysine demethylase 7A)
- KLHDC3 (kelch domain containing 3)
- LAMC2 (laminin subunit gamma 2)
- LDLRAP1 (low density lipoprotein receptor adaptor protein 1)
- LIG3 (DNA ligase 3)
- LSM14A (LSM14A, mRNA processing body assembly factor)
- MAD2L1BP (MAD2L1 binding protein)
- MBNL1 (muscleblind like splicing regulator 1)
- MIER3 (MIER family member 3)
- MLF1 (myeloid leukemia factor 1)
- MMD (monocyte to macrophage differentiation associated)
- MSL3 (MSL complex subunit 3)
- MYO16 (myosin XVI)
- MYO5A (myosin VA)
- NATD1 (N-acetyltransferase domain containing 1)
- NCOA4 (nuclear receptor coactivator 4)
- NT5M (5',3'-nucleotidase, mitochondrial)
- NUFIP2 (NUFIP2, FMR1 interacting protein 2)
- OLFM3 (olfactomedin 3)
- P3H4 (prolyl 3-hydroxylase family member 4 (inactive))
- PAK3 (p21 (RAC1) activated kinase 3)
- PCYT1B (phosphate cytidylyltransferase 1, choline, beta)
- PHF5A (PHD finger protein 5A)
- PLEKHA1 (pleckstrin homology domain containing A1)
- PLEKHD1 (pleckstrin homology and coiled-coil domain containing D1)
- PLXND1 (plexin D1)
- PPM1D (protein phosphatase, Mg2+/Mn2+ dependent 1D)
- PPP1R21 (protein phosphatase 1 regulatory subunit 21)
- PRKCB (protein kinase C beta)
- RCOR1 (REST corepressor 1)
- RIC8A (RIC8 guanine nucleotide exchange factor A)
- ROCK1 (Rho-associated, coiled-coil containing protein kinase 1)
- RPS6KA5 (ribosomal protein S6 kinase A5)
- SAMD4A (sterile alpha motif domain containing 4A)
- SEC24B (SEC24 homolog B, COPII coat complex component)
- SELENOP2 (selenoprotein P2)
- SLCO3A1 (solute carrier organic anion transporter family member 3A1)
- SMARCD1 (SWI/SNF related, matrix associated, actin dependent regulator of chromatin, subfamily d, member 1)
- SRGAP2 (SLIT-ROBO Rho GTPase activating protein 2)
- STAG2 (stromal antigen 2)
- STK38 (serine/threonine kinase 38)
- STRN (striatin)
- TCEANC2 (transcription elongation factor A N-terminal and central domain containing 2)
- TMCO7 (transmembrane and coiled-coil domains 7)
- TMEM144 (transmembrane protein 144)
- TMEM168 (transmembrane protein 168)
- TMEM204 (transmembrane protein 204)
- TMEM47 (transmembrane protein 47)
- TMEM86A (transmembrane protein 86A)
- TOP1MT (DNA topoisomerase I mitochondrial)
- TOP2A (topoisomerase (DNA) II alpha)
- TRAF3 (TNF receptor associated factor 3)
- TRIAP1 (TP53 regulated inhibitor of apoptosis 1)
- TRIB2 (tribbles pseudokinase 2)
- TRMT1L (tRNA methyltransferase 1 like)
- TTYH3 (tweety family member 3)
- WWC1 (WW and C2 domain containing 1)
- YTHDF1 (YTH N6-methyladenosine RNA binding protein 1)
- ZBTB20 (zinc finger and BTB domain containing 20)
- ZFPM1 (zinc finger protein, FOG family member 1)

Predicted targets, score 90 to 100 (60):
ESR2, IGSF9B, LOC107049580, CPEB3, CAMK1D, SWT1, OXSR1, MFAP3, ARHGDIA, UBXN7, TBCEL, FADS1, PLPPR4, GJB3, LARP1, SUMO1, JARID2, XKR6, SRSF2, FAM155B, ERCC6L, CCNT2, NAV3, DENND3, TRMU,
TMEM14A, CERS5, ELOVL5, TNRC18, BICD1, PPP4R3B, NXN, NAV2, EDEM3, ABCG1, PHF13, LOC769755, BDNF, ENPP2, RUSC2, LOC423752, PXDN, AGFG1, EHMT1, MFSD4B, ZBTB34, FBN3, RIMS4, COL11A1, SS18L1,
RAB11FIP4, KIAA1549, SLC33A1, ASXL2, CCNE2, LSM14B, MAML3, NTRK2, TET2, BACE1

Transcript models since retired from RefSeq, score 80 or more (63):
NM_001012585, XM_003642968, XM_004934392, XM_004936544, XM_004936566, XM_004937131, XM_004937132, XM_004940450, XM_004941321, XM_004941591, XM_015276224, XM_015276690, XM_015277123, XM_015277124, XM_015277479, XM_015277480, XM_015277887, XM_015277890, XM_015277891, XM_015278117, XM_015278314, XM_015279386, XM_015279387, XM_015279848, XM_015279914,
XM_015281895, XM_015283026, XM_015283076, XM_015284802, XM_015284841, XM_015285099, XM_015286149, XM_015286151, XM_015286154, XM_015286727, XM_015287238, XM_015287240, XM_015287541, XM_015287588, XM_015288839, XM_015289359, XM_015289365, XM_015290433, XM_015290580, XM_015291525, XM_015291828, XM_015291830, XM_015291831, XM_015291834, XM_015291835,
XM_015292264, XM_015293915, XM_015295600, XM_015298045, XM_015298046, XM_015298047, XM_015298048, XM_015298990, XM_015299598, XM_015299600, XM_416948, XM_418870, XM_421181

microRNA: gga-miR-12216-3p
